Tachysurus fulvidraco: curated Gene Ontology annotations
Source: UniProt-GOA
Evidence codes: ISS sequence or structural similarity

acyl-CoA 6-desaturase activity (molecular function, GO:0016213)
- FADS2 (Fatty acid desaturase 2): enables, ISS

choriogonadotropin hormone binding (molecular function, GO:0038106)
- FSHR (Follicle-stimulating hormone receptor): enables, ISS

follicle-stimulating hormone receptor activity (molecular function, GO:0004963)
- FSHR: enables, ISS

protein heterodimerization activity (molecular function, GO:0046982)
- GTHa (Glycoprotein hormones alpha chain): enables, ISS

stearoyl-CoA 9-desaturase activity (molecular function, GO:0004768)
- SCD1 (Acyl-CoA desaturase 1): enables, ISS

hyperosmotic salinity response (biological process, GO:0042538)
- GH (Growth hormone): involved in, ISS
- G8IPE1 (Growth hormone): involved in, ISS

response to L-arginine (biological process, GO:1903576)
- GH: involved in, ISS
- G8IPE1: involved in, ISS

response to peptide hormone (biological process, GO:0043434)
- GH: involved in, ISS
- G8IPE1: involved in, ISS

response to starvation (biological process, GO:0042594)
- GH: involved in, ISS
- G8IPE1: involved in, ISS

cytoplasm (cellular component, GO:0005737)
- rpl15 (Large ribosomal subunit protein eL15): located in, ISS

cytoskeleton (cellular component, GO:0005856)
- A0A0B5E7Z4 (Beta-actin): located in, ISS
- A8IF55 (Beta-actin): located in, ISS

dense body (cellular component, GO:0097433)
- A0A0B5E7Z4: located in, ISS
- A8IF55: located in, ISS

endoplasmic reticulum membrane (cellular component, GO:0005789)
- FADS2: located in, ISS
- SCD1: located in, ISS

extracellular region (cellular component, GO:0005576)
- GH: located in, ISS
- G8IPE1: located in, ISS

focal adhesion (cellular component, GO:0005925)
- A0A0B5E7Z4: located in, ISS
- A8IF55: located in, ISS

membrane (cellular component, GO:0016020)
- FSHR: located in, ISS

plasma membrane (cellular component, GO:0005886)
- A0A0B5E7Z4: located in, ISS
- A8IF55: located in, ISS
